microRNA set: peptidase activator activity (GO:0016504)
Species: Rattus norvegicus
Database: miEAA, GO Annotations indirect mature

microRNAs (1):
- rno-miR-195-5p
